PMC9528698-NIHMS1835045-supplement-Supp Table 45 2.xlsx-TTN control-Gene TTN
Homo sapiens, Enrichr library Rummagene kinases

Study: PMC9528698
Set type: gene sets mined from supplementary tables of open-access papers
Resource: https://rummagene.com/

Genes (64):
LYL1, SLC1A3, PDGFC, FOXN3, WASHC2A, SH2D4A, WASHC2C, CPM, CHKA, LDLRAD4, SRGAP2, NHSL1, PRKCE, PDGFB, ACTC1, SRGAP1, PRKCH, GRB10, AXL, SH3BP5, FKBP5, SESN1, MYL2, CSGALNACT1, ALOX15B,
HLA-DRB5, RCAN1, OGFRL1, PICALM, ADGRG6, DTNA, ALCAM, MB, MAN1A1, PDK4, MS4A4E, PTEN, HLA-DRB4, INSR, HERPUD1, CD163, FMN1, GFOD1, NPPB, DDIT4, HDAC9, PPARGC1B, HLA-DRB1, TSC22D3, MS4A4A,
SORT1, PDE4D, SIRT5, TNNI3, LYRM2, PDE3B, KCNMA1, HLA-DRB3, A2M, CERS6, PSTPIP2, HECTD4, ZBTB16, ELMO1
